Curated Gene Ontology annotations of one organism
Evidence codes: IDA direct assay; IMP mutant phenotype; ISS sequence or structural similarity; TAS traceable author statement

RNA 3'-end processing (biological process, GO:0031123)
- KRET1 (Terminal uridylyltransferase 1): involved in, IDA PMID:11893335; involved in, IDA PMID:15060068

base J metabolic process (biological process, GO:0070580)
- JBP1 (Thymine dioxygenase JBP1): involved in, IMP PMID:17389644
- JBP2 (Thymine dioxygenase JBP2): involved in, IMP PMID:19114062

protein homooligomerization (biological process, GO:0051260)
- KRET1: involved in, IDA PMID:15060068; involved in, IDA PMID:11893335

DNA binding (molecular function, GO:0003677)
- JBP1: enables, IDA PMID:17389644

RNA uridylyltransferase activity (molecular function, GO:0050265)
- KRET1: enables, IDA PMID:15060068; enables, IDA PMID:11893335

cytochrome-c oxidase activity (molecular function, GO:0004129)
- P14545 (Cytochrome c oxidase subunit 2): enables, ISS
- P14546 (Cytochrome c oxidase subunit 3): enables, ISS
- COI (Cytochrome c oxidase subunit 1): enables, ISS

thymine dioxygenase activity (molecular function, GO:0050341)
- JBP1: enables, TAS PMID:17389644
- JBP2: enables, TAS PMID:19114062

Golgi membrane (cellular component, GO:0000139)
- PGPA (Multidrug resistance protein): located in, ISS

endoplasmic reticulum membrane (cellular component, GO:0005789)
- PGPA: located in, ISS

mitochondrial inner membrane (cellular component, GO:0005743)
- P14545: located in, ISS
- P14546: located in, ISS
- COI: located in, ISS
- MT-CYB (Cytochrome b): located in, ISS

mitochondrion (cellular component, GO:0005739)
- KRET1: located in, IDA PMID:11893335

nucleus (cellular component, GO:0005634)
- JBP1: located in, IDA PMID:17389644
- JBP2: located in, IDA PMID:19114062

Organism: Leishmania tarentolae
